HOXC5 (homeobox C5) (part 1 of 2)
Homo sapiens, GTRD 20.06

Method: at least one ChIP-seq meta-cluster of the factor in the promoter, -1000 to +100 bp from the transcription start site

Bound genes (6299):
TRIP4 NUDT17 ZNF211 DOCK6 KIAA0232 RPS6KA2 SPRED2 MMP13 ENSG00000258711 FBN1 NOG MARCKSL1 GSAP MKRN2OS ZNF304 AL132857.1 GPRC5D-AS1 LIX1 ZNF695 ARL6IP6 COX15 C1QTNF6 ID3 NOP9 MIA3
GREB1L ENSG00000268784 TTC21B KCTD21 RTL8B ZFAND6 UBE3B GUCY1B1 GSTM2 CLASP1 AC093249.2 IGF2BP2 RTL9 ANKUB1 ZFC3H1 SIRT7 PEX16 NINL KRT7-AS CBFA2T2 RHOBTB2-AS1 CENATAC ZCCHC2 CYB561D1 HECTD3
LOC100420011 AF124730.1 MIR548X2 PRPF19 TRNAU1AP LRSAM1 SFT2D2 MRPS30 UBQLN4 DTNA-AS1 RAMAC TSFM SLAMF9 RASSF8-AS1 EML6 RPS18 DCTN2 AC009486.1 GPATCH3 RNASEH2C AC092171.4 SRC ENSG00000233806 AC012150.2 CIT
ANKRD17 PRMT2 AC090630.1 PTTG1 TMEM256 SRRM3 TRAF3IP2 RHOBTB2 MRFAP1 LRRC8D ENSG00000255704 SEMA3D USP2-AS1 DGKE SDHC CYTIP CACNA2D4 ZNF692-DT TLE4 TXLNB TXNRD2 GRID2 SFSWAP SF3A3 POGZ
KMT2C ENSG00000275386 HIF1A-AS3 ENSG00000232202 C11orf52 DCAF4 PRDX6 MIR3143 SLC7A11 GNB5 RNA5SP222 CTNNB1 CYFIP1 CBR3-AS1 ZNF770 DOLK ARHGEF38 TRMT5 WWTR1 AC068985.1 RUNX2 AP3M2 RRS1-DT WDR83OS C12orf57
HYLS1 SH2D3C CFAP20 ARNT RBFOX2 GIHCG CREM ABHD5 VPS9D1 RNY1 GALM PBK XPO4 TMEM70 ARID2 HSD17B6 TRAPPC1 AC008443.4 ENSG00000273269 RAB3IL1 PSMG4 VTRNA1-2 TFE3 AL121790.2 TMED10
UBE3C RELCH NKILA RN7SKP192 SNRPB2 L2HGDH EFNA5 ZW10 AC104532.2 TNPO1 FECH B3GALT4 CLK1 MIR4276 GGCX SLX9 CATSPERD MATN1-AS1 PKIB RESF1 PCBP3 ENSG00000237352 ENSG00000233868 USP21 AP001619.1
AGAP11 TNRC6C LNC-LBCS RAD54B AC127002.2 ENSG00000279698 AFAP1 RNU6ATAC ENSG00000265342 PARS2 AL034548.1 ZNF195 DNAI3 LUCAT1 MED7 POU2F2 TJP1 STRIP1 VPS72 ENSG00000237879 KAT7 ZNF776 FOXA3 ZNF343 RTN2
CDIP1 FHL1 ENSG00000271253 ANKRD31 NFIX NCF2 NDUFC1 S100A3 PAMR1 GAN ZNF286A GDPD4 LAX1 SEC14L2 CUEDC2 ZFYVE9 ENSG00000228175 CFAP144 ENSG00000255159 SAP30BP-AS1 PPP1R12C MATCAP2 FARS2-AS1 RPL26L1-AS1 ANKHD1
SEC22A AC093248.1 HNRNPA2B1 ATP5MF SLC30A6 LSM5 PPP3CA-DT SYMPK ZNF594-DT PARP12 IFT46 H2BC14 NOAZFP SIRT1 RNA5SP40 LRMDA KCNIP2-AS1 GPR39 GPR146 ENSG00000283451 NCAPG AL357500.1 RAB3IP-DT DIAPH1-AS1 BDH2
CEP164 ENSG00000244879 LOC101929657 IER2 PER1 TRUB2 TPM3 PPP1R9A MROH2B AL513321.2 AREL1 NDUFAF7 RALGPS2 SLX4 ZBTB38 TRIM35 ABHD6 TM2D2 CCDC175 LOC100131496 USP47 RBM6 AC074286.1 DENND4A ZNF205
CSDE1 TAF1A-AS1 TSR2 STARD13 HOXC9 ZBED5-AS1 IL13RA2 ORMDL3 AC016405.2 ENSG00000273331 DCTN6 ATP8B2 GFM1 SACM1L NR2C2 ARHGAP32 SAP130 MYNN GIT2 C4orf51 RNF13 ZNF20 SNHG17 OXTR ENKUR
OR2M5 TOR2A ZNF566 TRIM2 AP000766.1 PPM1J MIR4519 UBXN11 SANBR GANAB TBX3 THBS4 C22orf46P ZNF219 RNF139 PRMT6 BAHD1 IL17RB ELL ENSG00000272801 SLC9B1 IGFBP3 RMC1 UBR5 FHIP1A
SCOC BBIP1 AP001596.1 ZKSCAN4 EMILIN2 MIA2 CASP10 RBM41 TAP2 TTC36-AS1 ZNF398 CCDC51 LINC00857 GIN1 AC005479.1 OSBP DCAF13 H3C1 ENSG00000265946 LOC124904048 MNT ENSG00000272734 SSUH2 MIR542 AC011337.1
ENSG00000264914 PRPF40A AC078850.2 ATF5 TMC1 ENSG00000250061 HELQ RPL7P30 ENSG00000256950 ITPR2 CCDC80 INKA1 RNU6-293P SEL1L ENSG00000174840 BORCS8 TOM1L2 CLDN3 TTC39C-AS1 AEBP2 PSPH AL009181.1 CCNE2 SPIN4 EPN1
SRSF11 ENSG00000264057 INTS5 KCNJ2 ZBTB20-AS4 MRPL30 MCM6 NREP FGF9 ZC3H7B LINC02831 KATNB1 ADGRF4 ZMYM4 PANK3 TOP2B LINC02380 ENSG00000205622 USP22 ZNF586 DPP9 ENSG00000230658 FAM222A TMA16 FGD6
ANKHD1-EIF4EBP3 EXPH5 EXTL2 ZNF555 BTG1 SLX4IP PPP2R1B MIR567 ARHGAP26 LOC124900268 ENSG00000241690 MNAT1 AC015845.2 ENSG00000243193 PEX7 ETFDH GBA2 CCP110 AC004069.1 DIDO1 AL513211.1 DNAJB1 TIAM1 COQ9 ENSG00000215486
TMTC3 SYTL2 ENSG00000064489 CUL3 AC009093.6 SLC7A5P1 TMEM79 DLEU2 SARS2 LOC100130612 PSMC3IP HEXIM1 RNF32-DT SLC4A8 COL4A6 LRRC2-AS1 ENSG00000253186 ANGEL1 TMEM134 ST3GAL1 ZNF549 UQCRQ ERBB2 DLG1 ENSG00000259467
RPF1 PCNA DAB2 YAP1 AC026726.1 AC006299.1 STK25 NEDD9 FCHSD2 TANGO6 PHAX TMBIM6 LINC01433 MIR615 MPDZ ZNF593 ENSG00000253445 S100A16 ITFG2 RNA5SP531 ENSG00000260081 NUB1 RCOR2 BCAN-AS2 IL7
XXYLT1 TCIRG1 ABT1 DIS3L2 ZNF623 WRAP53 AC100872.2 KLLN TBC1D5 RPL26L1 ENSG00000250362 COX4I1 AKR1B1 STX16 RNU6ATAC11P ATP5ME H4C2 ENSG00000260669 LINC03050 TLCD4-RWDD3 CSGALNACT1 ENSG00000231747 LINC01363 ENSG00000273961 SPIRE2
TMEM126A DNAJC11 PLA2G4B ERMARD BCL2L13 ENSG00000258964 STK17A LOC105371773 ENSG00000276991 HAGH ENSG00000255207 CD63 PARP2 DDX51 CHAMP1 PIK3CA-DT EIF2B4 PLEKHH1 PRRC2C AL162591.2 AP4S1 RPRM SOX2-OT AC010319.3 HLA-DMA
LUC7L3 CLUH PLXNB3 ZNF419 TMUB1 RTEL1 APTX PRKAR1A SAE1 ENSG00000278050 ENSG00000231547 YWHAH ENSG00000152926 PMEPA1 LRATD2 PRECSIT PLEKHM1P1 ZNF530 RPS9 PGM5P2 HTR1A IBTK PCNT SLF2 IFI27L1
CLEC12B PHLDA1 AGBL5-AS1 MIR5091 RERE MOCS2-DT RNF19A CRLF3 PCSK7 AC147067.1 PLSCR5 PTBP3 REG4 PHACTR2 MTM1 CREG2 DBF4 AC103925.1 GUSB NDUFB5 TNC WDR90 JAZF1 LINC02236 EHD1
WDR89 QTMAN PTBP1 COMMD6 BTC ATP5MF-PTCD1 NMRAL1 PXK CIPC MARCHF4 HSPB1 ENSG00000258957 ENSG00000183514 LSP1 H3C9P CLCF1 ZNF704 TTC39C TRAM1 CMTR1 RNA5SP499 ZC3H11A CEP131 IARS2 TGOLN2
ITPR1 COX7B AC026785.3 ALDH3B1 GNA15-DT ENSG00000258325 ZNF621 LOC124900217 AL353811.1 SNORD13 NASP LRRC7 SMCO4 AC131212.1 WRNIP1 MAP2K5 ZNF254 MIR1289-1 PRKAB1 DST SAV1 PLCXD3 ZNF579 AL033381.2 PTPRH
LACTB2-AS1 WNT2B CFLAR-AS1 ADIPOR1 AC245014.1 AP000864.1 WDR48 AC005154.4 TM7SF2 RCOR3 CUL7 ATP6V1G2-DDX39B AL163953.1 MYL5 DYNLL2-DT DDX10 POLR3B OCRL COX7A2 ATXN7L1 ENSG00000223458 ENSG00000257303 ACAD10 ANKRD40 SUN2
IL34 DLL1 CREBZF RTL5 SCAND3-AS1 FBXO4 DNAH14 LINC00853 RAD1 PEX14 PYM1 LHFPL5 LINC00240 POLR1C EMC1-AS1 MYO9B PTPRF ENSG00000224157 IL18 ALDOC GSK3A SPX GRAMD2B FUT8 ENSG00000250770
SAT1-DT MRPS12 AC068205.2 SON DDOST RACK1 LOC100288416 TRDMT1 AL133396.2 LINC02552 YTHDC1 RACGAP1 PADI4 ITGA10 COMMD1 OSR2 DAP-DT ENSG00000272931 ENSG00000232909 TMCC1-DT MED4 CTU1 ENSG00000267059 LAMTOR5 ENSG00000257221
MFSD6 CD40 NUP43 SDAD1 TRD-AS1 ENSG00000238344 MPZL3 ENSG00000228437 LINC00682 ENSG00000224579 AP001160.3 MYH9 EMC4 MYL6B-AS1 SRD5A3 TYRO3 BCL9L AKNAD1 SMC4 HOXA1 SCAMP1-AS1 ENSG00000257489 BRD9P1 METTL17 VPS4B
TUT7 LINC02068 RNA5SP21 RNU6-1160P BECN1 CCDC146 FHIP1B USP44 TMEM105 ALAS1 POPDC3 RNFT2 GRPEL2 ENSG00000227038 TM4SF1-AS1 LOC100505942 API5 ASAP1 RAB3IP TTI2 RNU6-92P TIMM8B ENSG00000259522 ADAMTS5 ENSG00000279613
KALRN CDK5RAP1 ACOT8 ENSG00000256128 RNF11 AL133551.1 RPL36A-HNRNPH2 PAFAH2 SLC25A51 NSUN4 PPP1R15B ZNF337 CST9 ZBBX PRSS23 POLR3G ENSG00000237892 PDZPH1P LAMB2 FAM133GP ACCS LYSMD1 ACSS2 ENSG00000196295 RFC3
RPL30 ENSG00000243680 ISY1 RPL36A PSMG3-AS1 ZNF26 PAM16 SNRPB UBR3 EVA1C MRPL1 GRHL2 XPO6 UBE2B RN7SL346P TNIK XRN2 PIGC HOMER1 ABHD14B TMEM179B AKAP9 RUBCN MAPK8IP3 RNU6-246P
MAT2B SAR1B UTP14A ICMT ZC3H13 PCDH15 ABCF2P1 AF064860.1 SP1 RNU6-638P EGFLAM-AS2 IL4I1 SF3B6 NORAD ENSG00000251550 TTC13 ZNRF2 ERLIN2 ROPN1L PTH1R NKAPP1 ZFHX4-AS1 KRR1 AP001267.4 ENSG00000225935
FO704657.1 AC233992.3 ATP5F1E KDSR STX18 LATS1 ULBP2 ENSG00000259164 NOP10 C12orf43 MUL1 ENSG00000271380 CEP250 USF1 SPAG8 ABHD13 RNF217 CSTF3-DT AMN1-AS1 RHOF DLGAP1-AS6 CPT2 PTPRA ABHD14A-ACY1 LAMB4
POM121L2 TAS1R1 COX17 MED16 SMAD7 RDH11 ZNF326 DOCK8 CASK AP001107.5 ETS1 KCTD14 ENSG00000229922 SYPL1 POP4 BMPR1B AL645608.2 EPHA3 PIERCE1 MRPL57 AC018653.3 EIF2B3 SPDL1 VMP1 ACSL6
AC097372.1 ENSG00000225813 FNDC3B EPOR DCDC1 ZNF511 HILPDA CAPRIN2 CCNQ AGK VPS11 GPBP1L1 TLCD4 MRPS23 RN7SKP152 KRT18 CCDC102B VWC2L TNRC18 MBD1 REXO1 STAP2 GDPD5 NOP53 ENSG00000257052
FBXO38 LMNB1 NAA35 AC004895.1 SCP2 NUAK1 MRPL42 SLC38A4-AS1 DGKA ZNF696 RSF1 AL136982.7 PLAT ZNF839 TGFBI MYG1 TRBV14 UBXN6 STRAP HDAC7 R3HCC1 BAG3 DCAF8-DT LPP DRD2
GNAI3 TRAPPC2B ATG16L1 HSD17B2 MIR4727 RPL23AP82 ENSG00000275201 LSG1 SIX4 KLHL20 RN7SL700P PTPN23 FGF14 VSIG1 DKK1 NFE2L1-DT TZMP1 MAP7D1 TUT1 AL138762.1 CACHD1 LRP3 BRAP TGDS VPS33B
ENTREP2 KDM4D TRIM65 ZNF384 MAP2K3 TMCC3 MCMBP PREP NCOA3 MRFAP1L1 SSBP3 ENSG00000233270 ROCK2 CLK4 OSBPL7 PPP6R1 PDCL3 BCL7A LETM1 MYOF FAR2 UBE2Q1 CLDN14 FKBPL GOT2
OVCA2 UQCRFS1-DT ENSG00000257839 NBAS PRPF4 MALAT1 ENSG00000259943 KLK10 ENSG00000257531 ANKRD46 CENPA HDX GSE1 AQP7 MBTPS1 ITPRIP ENSG00000283189 RNU1-19P CCDC77 DNAJC30 S100PBP PRMT5 CROCCP2 ENSG00000228065 AL035045.1
MFGE8 RELT KMO AGAP1 PLEKHM3 PHF14 RNU6-170P DDX42 TGIF1 TBC1D8B TRAK1 GPR137 ENSG00000236519 LOC105378305 FBXO22 ENSG00000250600 MST1 ACOT7 LMO3 U2AF2 CWC22 CNOT4 ZNF783 TATDN3 USP8
ENSG00000203761 FBXO7 RBMS3-AS2 RPL10 DYNC1LI2 RNF150 MIR4466 MAST1 SF3B2 ULK4 SYCE2 LOC101928994 TFAP2A HIPK1-AS1 CCDC142 DLC1 H4C5 ENSG00000267737 MIATNB TLL2 HOMER2 BBS5 TRAP1 MAP1LC3B UTP11
HNRNPH3 PPP4R3A CNEP1R1 LIN7C ENSG00000255443 TMEM167B GPR162 COG7 AP001062.2 ANKRD36B MINDY1 RABL3 COPS4 AC242426.3 ZNF674 CSTF2T AC007950.2 WASHC3 SP2 RSPRY1 NUDT9 ENSG00000240216 FRS3 S100A13 ENTPD1-AS1
ENSG00000273154 AQR ENSG00000283156 PPIB MYO1B-AS1 ATP2B4 CCDC7 PDE6D EPHX1 ENSG00000273812 ENSG00000279482 LRRFIP2 AL365436.2 BTRC RNU6-524P MTARC1 KCP UBL5 ZNF767P SHB ZNF8 HNRNPAB SLC25A25 ENSG00000271361 ATAD5
CCDC157 HHIP ENSG00000244480 BLTP1 SLC7A7 ENSG00000269476 RAP1B AL031665.2 AC144450.1 PRIM1 ATP1A1 PRPF39 NDUFS7 ZRANB2 RN7SL1 ENSG00000262481 HSP90AB1 ZNF133 AC243571.2 PLEKHG5 RHOT2 SLC25A13 MFAP1 MYO10 TMEM138
AC107241.1 AL049794.2 ZSCAN2 CCDC107 FOS BRIX1 ENSG00000231770 ELAVL2 RNF25 POLR2K AOX1 CHEK2 CMKLR2 LRIG3 FGGY STPG1 JUP COBLL1 SNAP25-AS1 CDK11B ENSG00000239969 PDE9A FXN ENSG00000159216 RPL21
ENSG00000263884 ALDH3A2 SYT7 AL138831.1 ENSG00000260213 HDAC11 ENSG00000268107 HNRNPLL ZNF2 ENSG00000249209 PHF7 RHOH EPHA5 AP2B1 TAF1C MTX3 AAMDC ZNF827 MOK DNAJC19 PRCD ATG3 ENSG00000240050 POFUT3 CFAP263
SETD4 CCSER1 VPS29 MIR23A PHKG1 MRPL21 ENSG00000250762 APOLD1 INO80B-WBP1 YME1L1 ELF2 NCOA2 DEPP1 DNAH5 AKAP1 THBS4-AS1 LINC01436 KRCC1 AC125613.1 TMEM121 EEF1A1 LOC107984948 CPSF7 ZNF354A KCTD10
FAF1 LOC730338 MDH2 STIL TUBB2B MIR545 ENSG00000267653 ACTN4 LYAR ENSG00000163156 RRAS AP005137.2 AC004233.2 TMPRSS3 LINC00327 ATAD3B ITPKB-IT1 ENSG00000250247 TSGA10 USF2 MIR4510 ENSG00000251363 ATF7-NPFF CREBRF IPO11
KRT7 TMSB4X MEIS1 PDP1 AC092265.1 NUS1 LYPLAL1 TBR1 ENSG00000259753 PRKAG1 NFKBIA IPMK CDK12 RHOBTB3 LINC02343 AC007513.1 AL160408.4 ZZEF1 CCDC9B MIR3934 CABLES1 WDR11-DT TMEM161B ENSG00000259641 VCP
ENSG00000232855 ENSG00000272921 TERF2 NCOR2 SERF2 LARGE2 SEC61G ENSG00000227248 FARS2 CHFR ACOX3 VPS50 ATF6 GNG12 MKKS PUM3 LNCOG TRABD RPL36 LRRC40 PSMD12 MTR RNU2-63P TUBB3 TUBG1
ENSG00000261522 USP39 LOC124907880 N4BP2L2 CCNL1 PPP4R3B IFI44 ENSG00000283147 ZNF589 INHBE COTL1 RANBP2 TBL1X ESYT1 CBX1 MIR584 RNA5SP152 VPS4A LINC02739 VSIG10 LOC105372988 ZNF225-AS1 ACTN1 AXL MYO3B-AS1
ZEB2-AS1 SSU72-AS1 MFF-DT SPINT2 ENSG00000186369 PTGER4 WLS ARL2 ZNF341-AS1 PYURF ADGRF1 TAMM41 KPNA4 MIR3188 MIRLET7IHG LRR1 FZD1 LRP12 CD22 AL390860.1 ENSG00000234784 MAML3 RN7SL521P LOC100421622 LINC00513
NFE2L2 CORO1C HOXA9 SLPI ENSG00000272721 AC010761.6 SH3KBP1 CSNK2B CLSTN3 SETD5 RAB4A ENSG00000159239 HS6ST1 RNF212 TTC32 TTLL11-IT1 COQ8B ENSG00000229083 ARHGAP27 AP003555.1 PAFAH1B2 PCNX4-DT GINS2 DNPEP MRPS14
ARB2A SMCO2 STMN3 IFT22 MIR6781 PRELID2 CSTPP1 LAT2 FAAP20 SPSB1 EFCAB14 ENSG00000225046 ENSG00000250771 ODAD3 NRP1 EPCIP-AS1 CPM ENSG00000270876 ATR ENSG00000280734 WDFY2 TSC22D4 INPP5B SPAG1 ENSG00000226819
DCTN6-DT MARCHF10 IGBP1 PRR3 PANK4 TNFRSF1A ZNF554 ENSG00000245330 RNU1-8P UBE2J2 ASF1B MTRF1L HAP1 LINC01635 DGUOK ENSG00000219993 COPS8 RALGPS1 PRDM10 USE1 STAMBP CASP4 ENSG00000257355 UQCC4 PTX3
SLC26A7 MAPKAPK5-AS1 IER5 SMARCD2 C10orf90 ALKBH3-AS1 COL9A2 VIRMA-DT Z99774.1 KDM3A RDM1P5 RMND1 SAMD4A ATAD2B LGALS8-AS1 LINC02168 HIST1H3C LMNB1-DT USP10 MRPS33 MATCAP1 PKIG SEMA5A LINC01132 ENSG00000271779
POLR1HASP PSMF1 ENSG00000272741 TRAV5 AC005256.1 EPS8 EHMT2 RWDD3 NCBP1 CHCHD5 ENSG00000248101 ACBD4 LEMD1 BCL2L12 OGDHL ZNF256 CIP2A MED20 RN7SL446P BCHE ENSG00000256632 AC005972.3 LRP4-AS1 VRTN HSPBP1
RNU6-245P DYNC2H1 Telomerase-vert FLJ46284 GRHPR PI3 FSIP1 ENSG00000235790 CCT3 RBM15B CDKN1B JPH1 SMC1A RDH13 ZBTB34 ENSG00000253173 LINC01962 CLUL1 LIMA1 ENSG00000130703 OVOL1-AS1 SRPX2 LRRC51 UBTF AGL
NME5 TIGD6 LINC02846 ENSG00000236307 NDE1 RYR2 PTPA ENSG00000253320 SAMD8 ENSG00000276805 COL16A1 RFWD3 SUOX CPVL VASP ENSG00000283208 GUCY1A2 ENSG00000267140 ZGPAT AC093523.1 CWC25 TIMM44 ZNF365 ISM1 LINC02547
TOMM40 TMEM50A AL592164.1 EIF2AK3 PTPRM HEPHL1 ING1 SLC30A6-DT MIDN INTS10 NPY2R RPS11 CEP290 AC027449.1 PTPN23-DT MCRIP1 AC005837.4 GCLM AL592146.1 SKIC2 RANBP1 PIGL MOB4 MTDH RLF
TEFM POLG AC048341.2 ENSG00000226147 TTC6 PPP1R12A-AS1 AC010542.2 USP2 DAB1 NIPAL3 SELENOK MIR27A AC073288.2 TCP11L1 DNAH11 PRPF31 TAF11 ARRDC2 SNX14 TTLL4 DNAJC8 ENSG00000283263 PIK3R4 CCNC ZNF514
CLDN11 MTRFR HTT-AS ENSG00000166272 SEPTIN7P13 STYXL1 AL162713.1 ERCC3 LTA4H NACA4P MRPS18C ATP8B4 RUFY4 STEAP1B-AS1 EEF1B2 RBBP5 HMG20A CEP83 ZNF674-AS1 MANF ZFTRAF1 RNF135 ERP27 CDKN2B-AS1 TRAM2-AS1
COASY TMEM192 SLC16A3 ZNF804A PUS3 ENSG00000227702 HDAC9 GLIDR THSD7A LINC02273 ENSG00000204860 RNVU1-6 NTHL1 ARL14EP SPTLC1 AC034102.3 WDR43 PLCB3 RNU6-8 STK38L ENSG00000266304 RN7SL444P ENSG00000227775 RYR3 NBN
SULT1B1 ENSG00000227014 ENSG00000249069 NRIP1 ING5 MYBL1 ENSG00000280326 TGFBR2 APMAP ENSG00000267002 AC022364.1 S100A4 LOC124901990 PNPLA6 ABR ENSG00000250910 FABP4 SYNE2 NAT1 AC005013.1 WDR53 SCARNA16 ENSG00000257818 ZFHX2 DYNLL1
PRR4 RIPK4 UBAC2-AS1 PUS10 CNIH3 YDJC CIAO1 AQP5 STC2 ZSWIM3 GOSR1 FKBP2 PPP4R3B-DT SLC39A11 IFITM3 FPR1 MAD1L1 ENSG00000260156 ENSG00000265818 CARD10 TPD52 DERA ENSG00000263809 TPK1 GALNT12
ENSG00000253552 LINC00561 LRRD1 CYB5R4 LRRC37B AP002770.1 WEE1 MCM3AP POLR2B MICU1 VEZF1 SNX21 SSR3 C5 EHBP1 MTF2 AC104961.1 LOC100128770 PPP1R37 RNVU1-14 CDK5 FTL RNF144B SPATS2 FOXA1
ENSG00000253677 MCTS2 DCLK1 ENSG00000229519 PSMG2 RAET1E TCHP MZF1 CWC27 PPP3CB-AS1 HCG15 ARFGAP3 RRAS2 TTLL6 ENSG00000251537 MMP16 EDC3 ENSG00000268186 ZNF213-AS1 TMEM126B STX18-AS1 RPL5P24 RPL24 LFNG NUDT3
CREBL2 H4C16 MED27 MAGOH-DT ZBTB22 RUSF1 ENSG00000226570 WASHC5 ENSG00000197536 SVIP PMFBP1 BMS1 ENSG00000233590 IRF3 ENSG00000188002 RPS6 ZFP1 COSMOC ENSG00000255790 PDRG1 RANBP6 FCHO2 SRP14-DT FAM91A1 ITSN1
MIR4522 ARPC5L SLC35D2 USP36 SLC41A1 RAD9B SCARA5 RALGAPA1 ENOX2 STRN4 MIPEP RPL27 TIMM23 ENSG00000273433 TIA1 KIFBP ITGB1BP1 GYS1 CAPS2 GABPB2 MCM8-AS1 RPL29 LINC02410 TRIB1 TXNRD1-AS1
PTGR1 NECTIN1 ENSG00000261423 PDXP ENSG00000253582 FEM1C LINC02375 TNRC6B TMEM41A Z97198.1 DNAH12 ZBTB4 SLC2A1-DT POGK ENSG00000272273 ENSG00000279886 HOXC10 MFAP2 ENSG00000214106 AC008734.2 USP32 XPNPEP1 CCDC192 ECI2 TMCC1
ENSG00000255121 PLXNB2 KAT6B ENSG00000268889 CHP1 HECTD2 TUBGCP6 AC018521.2 TTC23 RNU6-112P KDM4B AP005432.1 LPCAT4 AC100791.2 CHUK RPL17 AC037450.1 ZBTB20 FERMT3 MRPS25 DNLZ AQP5-AS1 HTR5A ZNF266 PABPC5-AS1
SLC38A6 RNU6-1300P AC027307.1 VARS1 RPS20 MCTS1 MAF1 LAMP1 COMMD2 SMAGP RASGEF1C ENSG00000234967 NDUFS4 GFM2 ENSG00000225760 CGN DUSP19 ENSG00000251516 ARAP1 ENSG00000281501 MRPS16 CDC16 STMN1 ZNF474-AS1 HMGA1
DNAJB12 BRINP3-DT MEF2C-AS1 AL139412.1 CACNA1A INPP1 C1orf52 RBMS1 MIR3681HG KIF3B DDX39BP2 ECE2 SMARCC1 PLCB4 CLCN6 AC010205.1 CCDC86 ENSG00000133961 PCDHA13 SFN CCDC70 NSA2 AC051649.1 SQOR ZNF669
SPNS1 STAMBPL1 RNU7-27P BAP1 FBXO11 MCM10 PPP6R2 C1orf50 PSMA1 WWC2 H2BC12 GTF2A1 ITM2C RINT1 CDCP1 SMAD3-AS1 WSB1 ENSG00000239523 SRPK2 MVB12A RAD21 RAB30 SRXN1 LIG1 TMC7
LIPT2-AS1 TSPAN19 SHTN1 ZNF594 AC139530.1 MYDGF ITGB5 NUP54 ENSG00000279879 RUVBL2 BLOC1S5-TXNDC5 RPPH1 ULBP3 ENSG00000277782 ENSG00000272916 ZNF143 CAPS LASP1 ENSG00000228274 AC131235.3 HOXA3 MYO9A GBA1 ANKRD1 MIR762HG
ETFA ANKH MTMR9LP CLTC NRTN SENP1 RN7SKP114 SBF2-AS1 AC068675.1 WTAP ECD ENSG00000259984 DHRS1 NHERF2 ENSG00000259380 NVL LOC105370791 SCN3A CCDC25 TRIM27 KIRREL3 ZNF444 CDK18 HNRNPD NR1D1
POLR2C ZNF213 SBNO1 AC005828.4 CCDC15 ZMIZ2 AC116312.1 MALSU1 RNU6-316P TASOR DPYSL3 GRIPAP1 ENSG00000180385 ZKSCAN1 ACTB LOC105371240 CNIH1 CIITA VEPH1 MVB12B MED15 GANC LRATD1 ZNF775 RBM48
SREK1IP1 MOCS1 RFXANK TRIM33 MORN1 LINC01569 EXOC5 USP3 STX3 MBIP YTHDC2 STON2 ATF6-DT EIF5B FGFBP3 WWP1 SEMA3A MRPL35 RNF6 AC126178.1 ENSG00000226822 DPY19L4 SLC33A2 ARL8B ATXN7L3
ID2 ENSG00000267598 ADM CCDC43 ATP10D TAF1D AC009511.2 AC096992.2 SEC61A1 SNHG32 RNU6-9 CEP350 MRM3 DNAAF3 COG1 ENSG00000233387 BBS1 LTBP4 POLR1H NDUFAF4 ZRANB2-DT POM121C INTS12 SIPA1L2 SYT8
MTLN SLC26A6 NCBP2 NEURL2 LOC101929566 BOLA1 ENSG00000273184 TBC1D10B CCDC149 TRNP1 HES1 NEK5 H1-2 RUSF1-DT ENSG00000272677 LOC124900637 MYEOV HOXB6 STYK1 MIR7153 TCEANC PPM1H RN7SL802P MGME1 SLC22A11
AC007663.3 ALDOA SPTY2D1 CLPB HIBADH SOS1 BRINP3 ENSG00000256028 ADRM1 WIPF1 AC087627.1 CRYZ ZCCHC24 GDF9 CDK5RAP2 AKIRIN1 HP1BP3 INPP4B DDI2 ERICH6 DRC9 DNAJB13 FER LINC00869 TMSB10
CDCA3 LTO1 LONP1 ANKRD19P IFI6 GALE IFI44L UBE2Z PPP2CB DOCK9 MARK3 ZNF442 ELAVL1 PLXNA4 TRABD2B CASKIN2 ISG20L2 ENSG00000156273 NOC4L TMA7 DMGDH ENSG00000231170 MIR549A BOLA3-DT RPRD2
FASTKD5 OTX1 GORASP1 UBE2F-SCLY GPX4 LYPLA2 DCAF8 MET LRRC37A7P ALOXE3 ZNF837 PTEN ENSG00000177337 GYG1 CLMN AL122008.1 TRAJ61 ZER1 PLAU UBR1 PSMA3 RAB27A FBXL17 TOB1 ENSG00000271680
RBM28 GSG1 FNDC5 ENSG00000267299 LOC105370532 TASP1 RAB31 GTF3C3 EXTL3 ODR4 AC093424.1 BDNF-AS BRINP2 CPD AC011468.3 CDKN2AIP MTIF2 BPTF ENSG00000250222 C4orf36 LINC01716 GOLPH3L SIX5 RPLP1 ENSG00000244541
GUF1 ENSG00000246263 ADCY6 WDR24 AC103952.1 RNASEH2A BIRC2 OAZ2 MIR1273C CHKA RNF149 VANGL1 CD55 NTNG1 ENSG00000276496 CCNK TNNT1 ENSG00000268266 SNHG20 IGSF8 MYOM1 UGT2B15 SIX2 N4BP1 GET1
ENSG00000223734 ACSL3 POLR3E FOCAD-AS1 UACA DUSP14 SIPA1 ENSG00000274864 GTPBP1 RSRP1 TTC23L-AS1 PRR13 DDB2 MRPS22 THAP9 LIPT2 AL162595.2 ADAM22 GCOM1 DPP8 ABHD2 AC123595.2 ZNF215 PRDM4 CLN8
FAR2-AS1 KIF13A GOLGA4 AC114271.1 MBLAC2 DDX18 FANK1 KLF5 DTX4 PIGG TUBAP10 VEGFA ZMIZ1 E2F4 RAI14 AL137071.1 SPATA17 ACTN1-DT GPR87 TTC31 BRIP1 MZT1 AL139035.1 PLAA FAM107B
ZNF234 CCDC59 RNU6-992P AC093843.1 UCN2 SAT1 LTBP2 SEC24C STX10 ACSF2 TRBV13 MIR5700 ENSG00000266441 ENSG00000257155 LIN54 C5orf15 ENSG00000230530 SCAND3 ENSG00000238221 ENSG00000274293 ASIC1 NIN ENSG00000246898 AC084082.1 LINC03015
TCP11L2 CWF19L2 NIFK MRPL36 HAUS5-DT ZXDB LINC00184 ZNF385D-AS2 RN7SKP193 FOXN3 KCTD7 ENSG00000237854 PIP5K1B NDUFB6 ENSG00000228293 DUSP13B DDX39B MARK4 RECQL FOXO4 EXOSC8 CDC42BPB ENSG00000255508 AC018521.3 SOX6
AFTPH SYP ENSG00000251003 AC091271.1 PMPCB LINC02833 AC006960.3 FRG1CP SMAP2 TBCCD1 MED25 ZBTB11 ARL14 RAB3C ENSG00000164393 FAM177B BIRC5 DLG2 PSMC3 AC092067.1 ENSG00000260219 ACOT13 TBC1D2 NSD1 LINC01619
LINC01108 GPX8 EIF3G AP1AR ENSG00000226200 DPH1 ABCA15P PDZD2 CTSA RPL12 HIPK1 PIK3C2B ENSG00000233491 AC244250.1 CRYZL1 NDUFAB1 NCOR1 DNAJA1 AC005786.2 PRAME ZNF417 ENSG00000234811 ENSG00000249743 ENSG00000257830 RRAGA
APOA5 ENSG00000240875 CIAO3 ISOC2 METTL21A TMBIM1 ENSG00000279602 LOC101927413 PAM ITFG2-AS1 MIR1249 EEIG2 NEDD1 DNASE1 ZDHHC17 RFX1 PPP1R9B EPC1 EXOC2 VWA5B2 RPS29 SLC25A3 LOC100420647 ENSG00000254732 FAM43A
WWTR1-AS1 AP005329.3 ZNF239 LINC02482 LINC00993 PPP1R26 UTP4 DZIP3 AC024909.1 HMGN4 ENSG00000250914 EDEM2 SLC52A2 CAMK2G SMPD4 NFS1 DGKD ENSG00000258851 NDUFAF8 ARHGAP18 LINC01339 ZBTB45 SNHG11 ENSG00000273537 ENSG00000256206
CTPS1 DCP1B STARD6 RAD9A NDUFAF3 EGFLAM-AS5 LOC388282 TMCC2 WNT3 RNU6-1106P CDH24 DNAJC27 R3HDM1 BHLHE40-AS1 ENSG00000232115 C2orf69 RIC1 SCGB1D2 LINC03033 AL365356.4 CARMIL1 YWHAG NME1-NME2 SLC25A40 EPS8L1
MXRA7 TAPT1 AL121759.2 SEH1L PRKAA2 ENSG00000269590 SENP8 SERBP1 CELSR3 LAMTOR2 LINC01513 EIF2D NR4A2 CCT8 MRGBP AK5 FBXL8 CPNE4 ENSG00000256196 BMP1 ZNF584 RPS25 LOC101928008 CDR2L CHCHD2
BLM NELFE NCBP2AS2 RPS3 ENSG00000234494 PRR14 SOD3 ADPRM ENSG00000244167 PPARA SCPEP1 GHITM RNASE11 PITPNC1 OSCAR YBX1 CCDC69 AL645608.1 UGP2 ENSG00000232734 DMPK C3AR1 ENSG00000270775 SMS ENSG00000197099
ZNF580 TTC24 MIGA2 TRAPPC9 ENSG00000279489 ZNF148 LINC02276 CENPS-CORT KCNB1 AC026691.1 FAM111B PRKCH USP43 SLC16A14 MAST4 RPS15P2 SKIC8 RRS1 SIKE1 EVI5L LOC102724087 AC008676.1 TAF10 ZBTB35 THAP10
ENSG00000255992 NUMA1 AC008572.1 MIR1293 LINC02987 MIR6133 RIC8B FIBP ENSG00000255139 CFAP69 AC008738.1 CNOT6 LOC105370061 AC005332.4 ENSG00000267582 SCAF1 DNPEP-AS1 ARHGEF1 AL138966.2 ORC1 ESR2 PIGM RAB3GAP1 GMFB TDRD7
ENSG00000264300 COX7C DAP3 IL18R1 OAZ3 LAD1 PCSK1 ANO10 LINC02029 AC134772.1 AC006504.7 CARS1 PARGP1 CFAP57 RARS1 SDE2 ENSG00000277981 CARS2 OGA FBXL6 AC069213.1 MAGOH CDC42SE1 HECW2-AS1 LINC01972
RN7SL815P WDR54 TP53 ENSG00000258999 SRRM1 ENSG00000270299 PLK3 DHPS RIBC1 PACSIN2 MYO5C RAB11A TMED7-TICAM2 PSMD14 SNORD48 TCF12 AC025437.5 PLEKHG4 RARA STING1 ALG3 PRPSAP2 USP9X PTGFR ZNF281
C8orf33 LGALS8 ENSG00000276089 SELENBP1 CBFB KIF21A AL139142.1 CD44 FAM167B ZNF581 BTBD8 NHS C6orf62 CFDP1 SLC35D1 ZNF503-AS2 NBPF9 PSMG3 NEK7 SLC39A9 TRIB3 DRC8 UBR4 RNF10 KPNA7
ENSG00000267001 CDK9 LY6K TTC1 GPATCH4 RNF19B LOC105376060 CORO2A SLC4A1AP SGPL1 LINC02532 LINC01013 TSPAN4 CEP135 TSN POLR2H PDF TSLIG2 YARS1 DCBLD2 PVT1 TLDC2 KRT80 CFAP36 NDUFS1
CHLSN TRAM2 ZNF490 DROSHA CENPT ABCA5 ENSG00000272645 PRKG1 ENSG00000271631 SNORA13 ELK1 PCBP1 LANCL1 SARS1 CCDC174 AL137802.2 AC010595.1 RDH10 AP003068.1 ENSG00000270504 POMP WDR36 TMEM87A BTK ENSG00000179038
S100A11 BACE1 AC104506.1 ZNF320 AC073325.1 TRAC SEM1 AC079447.1 RNU6-1276P RIOX1 BET1 PRRT3-AS1 NUP153 UQCRB NUTF2 RNVU1-19 HJV COPS8-DT ASNSD1 KLC2 PTPRE ZNF491 MIR4695 ZNF92 SLC25A12
TOGARAM1 BIRC3 CPT1C ENSG00000179101 GARS1 RGP1 UFM1 SLC35B3 STXBP1 PIGBOS1 SLC37A4 ERGIC2 PTK2 TTC21A MCF2L2 ENSG00000283219 HLA-V ELAC2 GUK1 SUMF2 MRPL24 GLRA2 CYP1B1-AS1 MKLN1-AS PCYOX1L
MED13 DBN1 ZNF280D MAP3K9 LINC02098 MIR4448 SIRLNT RPS6KA6 PIF1 ZRANB3 FRMD6 MRPS31 STAT6 ZNF785 AL365295.1 TMEM260 AC092687.2 NDUFS8 BCYRN1 AL355076.2 SYBU MFSD12 MPZL1 SMAD1 MAP3K12
SRSF5 ABCB8 GORASP2 ACP2 IL1A CFAP44 ETFRF1 NAXD RNA5SP60 ZBTB40 AC117383.1 ADAR ADGRB3 CRYGS POLA2 BRF2 NAP1L3 SLC2A1 AC015819.2 ADAT2 ENSG00000243479 SH2D1B AC098850.2 MYL12A SH2D6
PEX13 PREPL MIR6821 CDCA2 AJUBA SPPL2A MIR4512 ARL14EPL LOC124902769 GNG12-AS1 ZNHIT3 TCEA2 RPSAP31 TGM2 MAP3K7 ENSG00000215154 GPRC5C LOC105371956 GOLGA8A RAB18 SCMH1 EXD2 LINC00472 BACH2 LIAS
PIPOX H3P3 ZNF653 INTS8 TNNT2 ENSG00000239569 USP38 RPN2 LINC02018 ZBTB8A BUB1B HOXA4 ENSG00000241143 AC025766.1 FUNDC1 ATP5PB NDUFS6 ATOSA UBXN2A ENSG00000254699 LINC02958 TTLL12 AKT2 BEND6 RPL35A
OMA1 NACC1 SOCS3 ENSG00000279901 SYT12 SIAH2 ZNF391 C2orf15 PPP1R7 LOC105274304 EFTUD2 ADAMTS3 ENSG00000220412 RNF43 CDKN2A MAP1B PHB1 RAD51B REST RECQL4 RREB1 C12orf75 ENSG00000262879 RNF166 CEP89
GPKOW SMAD6 EPC1-AS1 CLN5 EIF6 BCL2 FNDC3A RGS4 ENSG00000253227 CLDN2 AP003119.3 CDC42BPA ZNF16 MDM2 IQGAP2 LINC02643 HLTF ENSG00000254552 GPSM1 RPL35 LOC102723690 SNIP1 PRUNE1 GLOD4 COX16
ROR1 LY6G5C AC110769.2 TUBA1B LOC105372165 EIF1AD PCBD1 CCN2 TSPAN10 ACTR1A CDCA5 LOC646012 GPX1 SMC6 GTF2IP4 FABP5P3 RNF4 STX4 TCF4 KDM5C LANCL2 AC091045.1 ENSG00000253618 VWA5A B4GALT7
RSRC2 DAGLB TRMT13 ENSG00000255270 CCR1 BAZ1A CITED1 MRPL28 HYI LOC124902629 HIKESHI CASZ1 PLOD3 ENSG00000253702 PPME1 PSMD6-AS1 INCENP MAST2 PDLIM5 PCDHA8 AL353708.3 ALAD CAP1 NDUFA3 AC245140.2
ENSG00000251583 LINC00460 GNAI2 KCNK1 LOC105372480 RNU6-560P AC003988.1 AL136164.4 RHEB INO80B MGAT5B AL137060.3 NLE1 EWSAT1 BRD10 LCA5 DNAJC17 SMARCC2 C5orf22 SPATA6 MITF TSLIG3B ENSG00000225506 SNRPE TSLIG3C
CUEDC1 WDR31 DICER1-AS1 SRSF1 HSBP1L1 HOXA13 C3 AIFM1 MBD3L1 ULBP1 NSMCE1 NPIPB8 RPP14 NEDD4L WIZ HDDC3 STT3A-AS1 SNHG29 NAE1 SFTA3 SDHAF2 PTMS RDUR RNU6-433P SNORD54
AC067817.1 ENSG00000214145 NUP133 ID2-AS1 CLDN14-AS1 ENSG00000267519 TRAV36DV7 SYNJ1 MMP1 GLI2 H2AC14 GALNT10 PIWIL2 CD63-AS1 LINC02372 NFE2L1 MRPS18B ABCA10 MASTL CABP1 TRMT6 SGTA IRS2 NOP56 KLHL28
ZNF143-AS1 JMJD4 SLC4A5 AL121761.1 CLPP PRXL2B PNO1 DTNA JTB-DT MEGF10 MED18 ACADM FLNB AC013652.2 C1orf216 ENSG00000248966 AC091173.1 BUD13-DT MUC13 EMC8 PHAF1 MIGA1 NMRK1 SLC39A8 SYTL1
MIR6068 ATIC DCTD TMEM154 AC134349.1 EHBP1L1 ATP5MC2 ADAM11 ADRA1D TCF7L2 FRG1-DT ENSG00000278915 APOO OTUD3 MPP4 GGA2 AL109614.1 SSR2 AZIN1 CCL26 GTF2E1 AC073657.1 PTK7 RNU1-1 TNNC2
PMP22 AAR2 LOC101927708 SMIM30 ENSG00000250629 TSC22D1 PSME3IP1 GPD1L DYNC1I2 TFF1 LIMD1 ELOA-AS1 GPATCH2L RNF139-DT ATPSCKMT NSMAF ELOVL6 FTSJ1 CD2BP2 RSAD1 TOR1AIP1 G6PD SLCO4A1-AS1 ZNF350 INSIG2
PRLR BCL3 ENSG00000245322 PNRC2 MTRES1 ENSG00000276771 H1-3 NR1H3 ANKFY1 EIF2B5 ABLIM3 CNBD2 CGRRF1 NSFL1C ENSG00000272446 LRRC57 TOP3B GAB3 LINC01275 IPPK PER2 DCAF11 ABTB2 ZFAS1 AC005355.1
SHLD1 PPAN-P2RY11 MGC27382 ENSG00000276528 PIK3CA PEX12 GRB2 AC080013.5 NEU1 ZKSCAN3 GSPT1 SLC36A3 IL40 EXOSC3 FITM2 ZNF860 ZFX-AS1 FAM76A VWA8-AS1 ARV1 DEFB121 MIR1302-3 UBE2R2 DLST RNU4-23P
ENSG00000233246 ERV3-1 MITD1 PKIA LOC124900414 CBX3 FYN TUFT1 H3C6 FAM117A GADD45B EIF3F MAB21L3 KCNC1 LRRC14 MIR4503 ZKSCAN5 RNU4ATAC EXD3 NDUFC2-KCTD14 CDC26 MIR3190 NDST4 SPPL2B TPH2
ASB6 PLCG1 RPS6KA1 ENSG00000234678 CPPED1 ENSG00000251680 BCO1 ENSG00000251802 FHL1P1 FOXL1 YOD1 CRTAP IL15 PRKG2 GHET1 AC004825.2 NR3C2 ZNF252P ENSG00000276418 GNAL SBNO2 PAXBP1 MFAP3 MPP3 EMC7
PCNX1 SMIM2-AS1 LXN FGF1 ENSG00000274396 RUVBL1 ENSG00000124224 TAGLN2 AC104662.2 MIR5695 SLC45A4 CCDC30 KMT2E LSM14B SFXN5 CLIP1 AC100835.1 ZNF524 SUPT7L CD83 TIGD3 TM4SF4 UBAC2 LOC124900410 ENSG00000262691
POFUT1 RAPGEF5 AL513314.1 HOXA11-AS LINC00484 SCHLAP1 MBP GON4L ABRAXAS1P1 ZNF174 SYT5 FBXW9 TRIM4 TK2 TPR CCAR2 DNAI7 TRAF6 PLXDC1 NR1H2 AL807740.1 TCF3 NR2C1 ZMYND8 GPC6
